Organism: Homo sapiens
Source: DisGeNET, all sources
Class: Disease or Syndrome

Score below 0.1, mostly text-mined (6):
F2 LPA PC F5 MTHFR PROC

Disease: Heterozygous Factor V Leiden mutation
UMLS: C0584984
